Organism: Homo sapiens
Source: LncTarD

Positively regulated targets (1):
- TRERNA1 (translation regulatory long non-coding RNA 1): Gastric cancer, transcriptional regulation, cell migration(+);cell invasion(+); PMID 29845218

Regulator (lncRNA or gene): TFAP4 (transcription factor AP-4)
